# Cardiomyocyte, Embryonic heart

Organism: Mus musculus
Source: CellMarker 2.0
Tissue: Embryonic heart
Condition: normal

Marker genes (4):
- N-cadherin: single-cell sequencing (PMID 26323090)
- Integrin alpha-5: single-cell sequencing (PMID 26323090)
- Integrin alpha-1: single-cell sequencing (PMID 26323090)
- Integrin alpha-6: single-cell sequencing (PMID 26323090)

Cell Ontology: CL:0002495
Papers: Integrin Based Isolation Enables Purification of Murine Lineage Committed Cardiomyocytes. PloS one 2015 (PMID 26323090)
